PMC5728719-elife-28415-fig2-data1.xlsx-15 Front V 13 Trailer DE Up txt-Name
Homo sapiens, Enrichr library Rummagene signatures

Study: PMC5728719
Set type: gene sets mined from supplementary tables of open-access papers
Resource: https://rummagene.com/

Labelled up (310):
EXPH5, CHRDL1, IL18R1, RD3L, RASGRP1, MECOM, SANBR, TRIM55, NTN4, RHOC, HCN4, PDGFB, TNFRSF1B, DYNLT5, OTC, NEXN, KCNA5, MEIG1, TRPC5, PLN, TIFA, ITGB5, PLAU, HTRA3, BMP15,
CBLN2, AQP8, CSPG4, RIBC2, TECRL, TOPAZ1, HUNK, ARX, VWA3B, VWF, FES, MME, CXCR5, SH2D5, AMPD1, LAT2, KAZALD1, NEDD9, MYH14, HAND1, HEG1, CAPN8, TET3, TLX1, MAB21L1,
PLEK2, XPNPEP2, ANGPT2, IPCEF1, MUC5AC, RDH10, FHL5, PIGG, ACSL5, TTN, KYNU, MYOM1, TBXA2R, CPED1, NRG1, ZNF536, CCM2L, FLT1, DLX6, CSRP2, SMYD1, OR5AS1, POU2F3, CCN4, ACTC1,
PRDM6, TNR, ANKRD42, HTR1F, FKBP1B, GUCY2C, SNTG2, TFAP2C, DDC, GTF2A1L, TIMP3, LRRC2, PPM1E, TMPRSS4, MOV10, SLC13A5, BEST1, PHC3, HRG, NUAK2, INHA, IGSF5, ABHD3, RYR2, WNT5A,
GPR146, ALPK2, MYBPC3, FAM20A, TSC22D3, AGT, ATRNL1, CSRP3, HTR2C, MYL3, SLC35D3, TNNI1, CLIC5, TC2N, ITIH2, GATA4, SMARCA4, WNT4, TBX3, SLC8A1, CACNA2D2, ACTN2, DUSP29, TGFB3, TMEM196,
CEMIP, BCAS1, SLC45A3, ANGPT1, MYL2, RASGRP3, LMOD2, MALRD1, PLVAP, EPN3, TACR3, TRPM8, MAEL, C7, STEAP3, DLX1, S1PR4, HGFAC, MCTP1, DENND2D, KLHL4, SLC5A7, GDF5, ABCA13, STK32B,
EDN1, LHX1, GPC3, GNG13, ATXN1, VSX1, ADTRP, SLC6A7, RAC2, MYO15A, FMO3, MT4, TNNI3K, FPGT-TNNI3K, RGS6, SEMA6A, SMPX, NKX2-8, MYOM3, NPBWR1, UNC5B, RELL2, GREM1, SLC6A6, RBPMS2,
NKX2-6, GABRG3, FGF1, TIE1, SLC25A12, CTNNA3, TM4SF19, OSGIN1, ASB12, SMAD6, HGD, GLIS1, ADIPOQ, FBLN5, STK31, OTOA, SIM2, PLCD4, SYNPO2, RASD2, GRK5, CLDN20, DNAJC6, SYT10, CORO2A,
CALCRL, BEST3, AKAP14, TBX20, PCP4, LMO2, ANXA1, GASK1B, B3GAT2, POPDC2, TFPI2, SHISAL1, SOX18, MMP2, NCOA2, SH3TC1, FAM181A, FGL1, ZAP70, TMEM8B, EVI2A, GHDC, CYTL1, HSPB7, AGMO,
SNAI1, DLL4, GATA5, SKAP1, AGBL1, KCTD14, XIRP1, CARMIL3, CACNA1C, HK3, TEX55, VCAM1, FILIP1L, COL3A1, ACTA1, FHL1, VIT, ARHGAP22, RBM24, SH3BGR, RNF212, POU1F1, BAMBI, RS1, SPTB,
BARX1, LRFN5, HSPB1, KCNK9, SPNS3, TNNT2, CA7, DNAH9, NPY5R, PDZD2, CASR, CPEB2, GPR143, HHATL, FAM81A, CCDC198, GSC, GUCY1A2, MARCO, OBSCN, DES, ACTG2, TAGLN, RASSF5, AIFM3,
CDH5, JUN, GABRG2, MYOD1, COL19A1, FAS, REM1, ADAMTS3, GPR88, KCNS1, HHEX, F13A1, TNN, LUM, CRYBA2, SLC6A19, ARHGAP20, FMNL1, TSPAN1, KLHL6, ASB15, TNNC1, CALD1, KDR, FOXE3,
SIAH3, ASB2, RGS7, RERG, UNC45B, F8, CFAP90, RRAD, MMRN1, GLDN
